DNA replication
Candida albicans SC5314, Gene Ontology annotations

The cellular metabolic process in which a cell duplicates one or more molecules of DNA. DNA replication begins when specific sequences, known as origins of replication, are recognized and bound by the origin recognition complex, and ends when the original DNA molecule has been completely duplicated and the copies topologically separated. The unit of replication usually corresponds to the genome of the cell, an organelle, or a virus. The template for replication can either be an existing DNA molecule or RNA.

Identifier: GO:0006260
Parent terms: is a DNA metabolic process
Child terms with annotated genes: DNA-templated DNA replication (77); DNA damage tolerance (10); DNA replication, removal of RNA primer (4); DNA synthesis involved in DNA replication (6)
Aspect: biological process
Evidence codes: IBA biological aspect of ancestor; IEA electronic annotation; IMP mutant phenotype; ISS sequence or structural similarity

Genes annotated directly (7):
- RFA1 (replication factor A subunit protein): involved in, IBA
- SGS1 (ATP-dependent DNA helicase): acts upstream of or within, IEA | involved in, IBA
- TOP1 (DNA topoisomerase 1): involved in, IBA
- RIM1 (Rim1p): acts upstream of or within, IEA | involved in, IBA
- RFA3: acts upstream of or within, IMP PMID:39126650; IEA
- DUT1 (bifunctional dITP/dUTP diphosphatase): acts upstream of or within, ISS PMID:7874734
- RFA2 (Rfa2p): involved in, IBA

Genes annotated directly: acts upstream of or within, IEA (25):
- ORC6
- ORC2
- PSF2 (DNA replication protein)
- POL2 (DNA polymerase epsilon catalytic subunit)
- CDC54 (MCM DNA helicase complex subunit)
- CAALFM_C107260CA (uncharacterized protein)
- RNR1 (ribonucleotide-diphosphate reductase subunit)
- RFC5 (replication factor C subunit 5)
- ORC3 (origin recognition complex subunit 3)
- MCM3 (MCM DNA helicase complex subunit)
- CAALFM_CR03340CA (uncharacterized protein)
- CAALFM_C103260WA (ssDNA-dependent ATPase)
- CDC46 (MCM DNA helicase complex subunit)
- RFC2 (replication factor C subunit 2)
- MCM6 (MCM DNA helicase complex subunit)
- CAALFM_C107490CA (DNA-directed DNA polymerase alpha subunit)
- PSF1 (DNA replication protein)
- CDC47 (DNA replication licensing factor MCM7)
- HYS2 (DNA-directed DNA polymerase delta subunit)
- RNR3 (Rnr3p)
- RFC1 (replication factor C subunit 1)
- ORC5
- RFC3 (replication factor C subunit 3)
- RFC4 (replication factor C subunit 4)
- CAALFM_C601550CA (DNA-directed DNA polymerase gamma)

Further genes annotated to more specific terms (61):
CAALFM_C602880WA, REV1, CAALFM_C106630WA, CAALFM_C700840CA, CAALFM_CR00060CA, CAALFM_C603260WA, PRI2, CDC45, POL3, PIF1, RAD51, CAALFM_C105800CA, RAD32, CAALFM_CR10180WA, GCF1, CAALFM_C703850WA, PSF3, CAALFM_C201240CA, POL1, YBL053, RNH35, CSM3, CAALFM_C208740WA, SCM3, POL32,
RAD18, DPB4, CAALFM_C208380CA, POL30, CTF18, CAALFM_C112840WA, ORC1, MMS22, CAC2, REV3, RPN10, RNH1, PPS1, SMT3, MMS2, CAALFM_C306630WA, IPI3, CDC6, CAALFM_C600770CA, CAALFM_C400460CA, CDC7, CAALFM_C305010CA, DNA2, ORC4, CAALFM_C205220CA,
CAALFM_C600540WA, HFL1, CAALFM_C304740CA, RAD52, CAALFM_C300830CA, RAD50, CAALFM_C505350WA, DPB2, MCM2, MPH1, UBC13
